# mitochondrial matrix

Organism: Drosophila melanogaster
Source: FlyBase phenotype annotations (phenotypic class, or the anatomical structure affected)

Genes whose perturbation gives this phenotype (2):
- Mp (Multiplexin): Mp<f07253> PMID:23454281
- Nna1 (Nna1 carboxypeptidase): Nna1<PL90> PMID:20620870
